GO term: galactokinase activity
Species: Bos taurus
Database: Gene Ontology annotations
Description: Catalysis of the reaction: D-galactose + ATP = alpha-D-galactose 1-phosphate + ADP + 2 H+.
Identifier: GO:0004335
Parent terms: is a phosphotransferase activity, alcohol group as acceptor; is a carbohydrate kinase activity
Aspect: molecular function
Evidence codes: IBA biological aspect of ancestor; IEA electronic annotation; ISS sequence or structural similarity

Genes annotated directly (2):
- GALK1 (galactokinase 1): enables, IEA; ISS; IBA
- GALK2 (galactokinase 2): enables, IEA
